Organism: Danio rerio
Source: Alliance of Genome Resources disease annotations
Evidence codes: IEA electronic annotation

Associated genes (1):
- dlg3 (discs large MAGUK scaffold protein 3): implicated via orthology, IEA based on DLG3 (Hsa)

Disease: non-syndromic X-linked intellectual disability 90
A non-syndromic X-linked intellectual disability characterized by moderate to severe intellectual disability that has material basis in hemizygous mutation in the DLG3 gene on chromosome Xq13.1.
Identifier: DOID:0112041
Synonyms: DLG3-RELATED CONDITION; DLG3-related disorder; INTELLECTUAL DISABILITY, X-LINKED 90; MRX90; XLID90; X-linked intellectual developmental disorder 90
Parent terms: is a non-syndromic X-linked intellectual disability; is a X-linked recessive disease
